cutaneous porphyria
Xenopus laevis, Alliance of Genome Resources disease annotations

An autosomal recessive porphyria that is due to a deficiency of UROPORPHYRINOGEN III SYNTHASE in the BONE MARROW; also known as congenital erythropoietic porphyria. This disease is characterized by SPLENOMEGALY; ANEMIA; photosensitivity; cutaneous lesions; accumulation of hydroxymethylbilane; and increased excretion of UROPORPHYRINS and COPROPORPHYRINS.

Identifier: DOID:13271
Synonyms: CEP; congenital erythropoietic porphyria; deficiency of uroporphyrinogen III synthase; Erythropoietic Porphyrias; Gunther's Disease; Gunther Disease
Parent terms: is a porphyria; is a Genetic Skin Diseases
Evidence codes: IEA electronic annotation

Associated genes (6):
- alas2.L (5'-aminolevulinate synthase 2 L homeolog): implicated via orthology, IEA based on ALAS2 (Hsa)
- fech.S (ferrochelatase S homeolog): implicated via orthology, IEA based on FECH (Hsa)
- uros.L (uroporphyrinogen III synthase L homeolog): implicated via orthology, IEA based on UROS (Hsa)
- fech.L (ferrochelatase L homeolog): implicated via orthology, IEA based on FECH (Hsa)
- uros.S (uroporphyrinogen III synthase S homeolog): implicated via orthology, IEA based on UROS (Hsa)
- alas2.S (5'-aminolevulinate synthase 2 S homeolog): implicated via orthology, IEA based on ALAS2 (Hsa)
